Organism: Caenorhabditis elegans
Source: TransmiR v3, ChIP-seq

Level 1: binding at a predicted promoter (59):
- cel-mir-1819
- cel-mir-1824
- cel-mir-1828
- cel-mir-1829a
- cel-mir-1830
- cel-mir-1832a
- cel-mir-1833
- cel-mir-2
- cel-mir-2212
- cel-mir-2216
- cel-mir-2221
- cel-mir-229
- cel-mir-230
- cel-mir-239a
- cel-mir-243
- cel-mir-246
- cel-mir-249
- cel-mir-261
- cel-mir-2953
- cel-mir-35
- cel-mir-354
- cel-mir-356a
- cel-mir-356b
- cel-mir-36
- cel-mir-37
- cel-mir-38
- cel-mir-39
- cel-mir-40
- cel-mir-41
- cel-mir-47
- cel-mir-4813
- cel-mir-4924
- cel-mir-4927
- cel-mir-4929
- cel-mir-4933
- cel-mir-4936
- cel-mir-4938
- cel-mir-51
- cel-mir-52
- cel-mir-53
- cel-mir-5549
- cel-mir-5550
- cel-mir-5595
- cel-mir-60
- cel-mir-64
- cel-mir-65
- cel-mir-66
- cel-mir-71
- cel-mir-73
- cel-mir-74
- cel-mir-76
- cel-mir-8186-1
- cel-mir-8192
- cel-mir-8206
- cel-mir-8209
- cel-mir-8211
- cel-mir-84
- cel-mir-86
- cel-mir-87

Level 2: binding at a promoter supported by high-throughput data (8):
- cel-mir-2215
- cel-mir-392
- cel-mir-56
- cel-mir-54
- cel-let-7
- cel-mir-55
- cel-mir-8186-2
- cel-mir-235

Transcription factor: smc-3 (Structural maintenance of chromosomes protein 3)
